MP_ABNORMAL_CHOLINE_LEVEL
Mus musculus, MSigDB 2026.2.Mm, Mammalian Phenotype Ontology

any anomaly in the amount of choline (2-hydroxyethyltrimethylammonium), an amino alcohol that occurs widely in living organisms as a constituent of certain types of phospholipids and in the neurotransmitter acetylcholine

Exact source: MP:0030752

Members (6):
Bhmt, Dclk3, Hip1, Pnpla7, Pnpla8, Slc25a48
